Gene list: Refractory Follicular Lymphoma
Species: Homo sapiens
Database: Harmonizome dataset DisGeNET Gene-Disease Associations
Link: https://www.disgenet.org/browser/0/1/0/C1335723
Set type: disease
Association: gene-disease associations curated from genetic association studies
Measurement: genetic association by data aggregation from genome-wide association and other genetic association studies

Genes (15):
- ARR3 (arrestin 3)
- CASR (calcium sensing receptor)
- CXADR (CXADR cell adhesion molecule)
- EZH2 (enhancer of zeste 2 polycomb repressive complex 2 subunit)
- FOXO1 (forkhead box O1)
- KRT20 (keratin 20)
- LRRK2 (leucine rich repeat kinase 2)
- MS4A1 (membrane spanning 4-domains A1)
- NOS1 (nitric oxide synthase 1)
- NOS2 (nitric oxide synthase 2)
- NR1I3 (nuclear receptor subfamily 1 group I member 3)
- PRKAR1A (protein kinase cAMP-dependent type I regulatory subunit alpha)
- SPG7 (SPG7 matrix AAA peptidase subunit, paraplegin)
- TLR9 (toll like receptor 9)
- TRIM13 (tripartite motif containing 13)
